Organism: Homo sapiens
Source: ChEA3 tissue library, heart
Content: genes co-expressed with the factor in samples of this tissue

Co-expressed genes (300):
MTCO2P25, MRPS17P9, PAGE3, EXOSC3P2, CYCSP44, DDX6P1, AC092170.1, PRR20A, PRR20B, PRR20D, PRR20E, AC016724.6, RP11-34P1.4, GU182343.1, RP5-836E8.1, DUX4L28, CTB-88F18.2, GYG1P2, RP1-57E3.1, EEF1DP8, SLC25A51P3, DDX10P2, RPS6P7, WARS1P1, HMGB1P45,
TOMM22P5, RP11-45H22.1, EIF4EP3, RP11-215G15.4, DYNLL1P7, RP11-93I21.2, RP11-42O15.2, RP4-792G4.3, PRR20C, DYNLL1P1, RP11-507K13.4, DNAJA1P5, CTA-268H5.9, RPL35AP19, CCT6P4, EI24P2, CTD-2410N18.1, RPEP6, RP11-481E4.1, AC005522.6, RPS6P21, RPF2P1, SEPHS2P1, HMGB1P13, CARD17P,
FTLP5, AC013410.1, HMGN2P7, RP11-288G3.3, GMCL2, RP11-57C13.5, PPIAP23, KRT18P43, RPL30P3, ME2P1, CTC-360J11.5, AC013403.13, ARL2BPP6, RP11-598D12.5, RP11-866E20.1, RP11-107P7.1, AK6P1, GDI2P1, RP1-232L24.4, HMGB1P25, EIF3KP2, OR2T10, RP11-479A21.1, RP11-325K19.3, RP11-118N24.2,
NOS2P1, TAAR1, IGKV1D-43, TRBV5-8, SPTLC1P4, RP11-542E6.3, RPL12P23, MTCL1P1, RP13-977E11.1, AC012497.2, AC016908.1, ACE3P, AL591704.9, B3GNTL1P2, BOD1P2, BSNDP4, CA5AP1, CDY18P, COTL1P1, CTC-661I16.2, CTD-3051L14.13, ELL2P2, FAM90A8, HMGN2P22, IGLV3-24,
MTCYBP1, OR10X1, OR2P1P, OR2T2, OR4A13P, OR4C11, OR4K16P, OR51V1, OR52E2, OR7A15P, PRAMEF9, PYHIN5P, RARRES2P5, RNASE12, RP1-172B20.6, RP11-118E9.1, RP11-118G23.4, RP11-144A16.4, RP11-149P14.1, RP11-163O19.1, RP11-219H23.1, RP11-21G20.4, RP11-32D4.1, RP11-346K17.3, RP11-432M8.15,
RP11-467I20.5, RP11-528A4.3, RP11-56P9.10, RPL37P4, SLC16A14P1, TAS2R16, ELOCP24, TRAV11, TRIM64DP, UBE2V1P4, UBTFL7, USP9YP34, OR4A3P, CYCSP53, LCE6A, RP11-197P3.1, DEFB105A, OFD1P12Y, OR52E3P, RP11-474L11.3, RPS29P13, RP11-218D6.3, AC079395.1, PRYP1, RP4-801G22.3,
OR5BC1P, CDCA4P3, MRM3P2, ARF1P3, RP11-379K17.2, RP5-1193P9.4, OR1E3, TRDJ1, OR9Q2, RP11-163O19.16, GRPEL2P1, XTBD1P3, RP11-344L13.1, BTG3P1, KRTAP8-1, RP11-955H22.4, RP11-736G13.2, RP11-113D19.9, RP11-1109M24.12, AL031601.5, OR5D17P, CRYGA, RP11-81B23.1, AC009091.1, CYP2C58P,
RP11-32A1.2, AKAP8P1, MORF4L1P7, AC016727.3, RP11-401G5.1, MEAF6P1, DLGAP5P1, GS1-541M1.2, LL22NC03-30E12.10, RP4-604G5.3, AC004866.1, TRBV6-7, OR4C45, RP11-284L19.1, ASH2LP1, RPL23AP39, RABEPKP1, OR4P1P, OR11H13P, RP11-373D7.1, AC092570.4, RP11-14J7.7, CUL4AP1, PPP4R3C, RP11-790I12.4,
OR5B15P, RP11-1217F2.21, RP11-231C14.8, RP11-795A2.2, SLC9B1P3, RP11-575G13.3, OR51H1, RP11-51C14.1, CTD-2315A10.2, KRTAP4-1, KRTAP4-8, TSPY11P, XXBAC-BPG299F13.15, ZNF733P, EFL1P2, RPL31P56, RP11-139G7.1, RP11-19P22.6, RP11-266E8.2, TRAPPC2P5, RP13-157F18.2, IFNA7, HIGD1AP5, TOMM22P3, SIGLEC27P,
IFNWP18, RP3-437C15.2, ERVW-2, LA16C-60G3.6, RP11-19N8.6, SIGLEC28P, TRIM64C, RP11-158I3.1, RP11-227H4.1, EIF4EP4, RPS20P23, OR8C1P, SETD6P1, RP11-76N22.1, MTCO1P47, AC009237.4, AC018892.8, PAGE1, AC007967.3, OR11H12, RBMY1A1, RBMY1D, PSMC1P13, RP11-371E8.2, RP11-434D2.8,
CTC-369M3.1, KRTAP11-1, AL662852.1, AL929561.1, BX248413.1, CR388407.1, CR547123.1, CR933783.1, MARK2P5, RP11-572H4.1, AC092568.1, RP11-447G11.1, RP11-325O24.1, AC114814.2, MTCYBP15, AB019438.66, ABC12-47043100G14.2, ABC8-43014700C16.1, ABC9-43961700F1.1, ABHD17AP7, AC004386.3, AC005040.3, AC005042.1, AC005176.3, AC005626.3,
AC005794.1, AC006070.12, AC006133.3, AC006335.10, AC006445.1, AC006499.9, AC007064.29, AC007136.1, AC007322.3, AC007322.5, AC007967.2, AC008622.1, AC008641.1, AC008746.10, AC008984.5, AC008984.6, AC009121.1, AC009237.13, LINC03052, AC009237.6, AC009480.4, AC009491.1, AC009518.3, AC009892.2, AC009969.1

Transcription factor: ZNF479 (zinc finger protein 479)
